GO0004579 dolichyl diphosphooligosaccharide protein glycotransferase activity
Mus musculus, miEAA, miRWalk GO mature

microRNAs (2):
mmu-miR-340-5p mmu-miR-466h-5p
